Gene list: tyr
Organism: Homo sapiens
Source: Harmonizome dataset GeneRIF Biological Term Annotations
Set type: biological term
Association: gene-biological term associations from literature-supported statements describing functions of genes
Measurement: association by literature curation
tyrosinase. The enzyme encoded by this gene catalyzes the first 2 steps, and at least 1 subsequent step, in the conversion of tyrosine to melanin. The enzyme has both tyrosine hydroxylase and dopa oxidase catalytic activities, and requires copper for function. Mutations in this gene result in oculocutaneous albinism, and nonpathologic polymorphisms result in skin pigmentation variation. The human genome contains a pseudogene similar to the 3' half of this gene. [provided by RefSeq, Oct 2008] (NCBI Entrez Gene Database, 7299)

Genes (79):
EGFR NEDD4L BST2 ASIP H2AX LYN KIT SLC45A2 MC1R PTPN2 JAK3 CYBB TJP1 MIR330 MEN1 ITGB3 CSF3R OCA2 SIRT3 PDCD6IP SRC EXOC2 GPR143 OTX2 IRF4
IAPP VEGFA OAZ1 ACAT1 HERC2 PYCARD MAPT CXCR4 DOK1 RIPK2 CASP8 HCLS1 DCT MITF NEDD4 IKBKB PDP1 NOS2 TNFSF10 MAPK1 TYRP1 STAT3 AKR1B1 AGO2 HTN1
AKT1 ABCC4 TLN1 TYR FUT3 PTGS2 PIK3CA TNKS2 PPP2CA WAS TNKS VCP PTK2B BAZ1B G6PD INPPL1 EDN1 FUS JAK2 SYK CBX5 HFE DUSP1 MAPK3 FOS
EHMT2 NOD2 KDR OCLN
